TG(14:0/20:2n6/24:1(15Z))
Homo sapiens, Harmonizome dataset HMDB Metabolites of Enzymes

Link: http://www.hmdb.ca/metabolites/HMDB42585
Set type: metabolite
Association: protein-metabolite associations by manual literature curation
Measurement: association by literature curation

Genes (34):
APOA1, APOA4, APOA5, APOB, APOC3, APOE, CD36, CEL, CES1, CETP, CPT1A, CPT1B, CPT2, DGAT1, DGAT2, LIPA, LIPC, LIPE, LIPF, LIPG, LPL, MGLL, MOGAT1, MOGAT2, MOGAT3,
MTTP, P4HB, PLB1, PNLIP, PNLIPRP1, PNLIPRP2, PNPLA3, PNPLA4, SLC27A1
